# autosomal recessive intellectual developmental disorder 73

Organism: Caenorhabditis elegans
Source: Alliance of Genome Resources disease annotations
Evidence codes: IEA electronic annotation

An autosomal recessive intellectual developmental disorder that is characterized by global developmental delay with hypotonia and mildly delayed walking, impaired intellectual development with poor or absent speech, and mildly dysmorphic features and that has material basis in homozygous mutation in the NAA20 gene on chromosome 20p11.

Associated genes (1):
- natb-1 (N-alpha-acetyltransferase 20): implicated via orthology, IEA based on NAA20 (Hsa)

Identifier: DOID:0081233
Synonyms: MRT73
Parent terms: is a autosomal recessive intellectual developmental disorder; is a Muscle Hypotonia
